Gene set: Gastrointestinal Inflammation
Species: Homo sapiens
Database: Harmonizome dataset DisGeNET Gene-Disease Associations
Link: https://www.disgenet.org/browser/0/1/0/C1535950
Set type: disease
Association: gene-disease associations curated from genetic association studies
Measurement: genetic association by data aggregation from genome-wide association and other genetic association studies

Genes (39):
CARD8, CCL11, CCL2, CDX2, CRP, CXCL9, FCGR1A, GUSB, HMOX1, IL10, IL12A, IL12RB1, IL17A, IL6, IRF1, IRF5, IRGM, KLRC4-KLRK1, KLRK1, MMEL1, NLRP1, NOD2, NR1I2, PITX2, PLG,
POU2AF1, S100A12, S100B, SMAD7, SNCA, SPIB, TFF3, TNF, TNFSF15, TNPO3, TRPV3, TRPV4, VDR, VEGFA
